Compound: AMSACRINE
Species: Homo sapiens
Database: DGIdb

Targets (15):
- ATAD5 (ATPase family AAA domain containing 5): DTC
- ATXN2 (ataxin 2): DTC
- BTF3P11 (basic transcription factor 3 pseudogene 11): NCI
- CBX1 (chromobox 1): DTC
- CYP1A2 (cytochrome P450 family 1 subfamily A member 2): DTC
- CYP2C19 (cytochrome P450 family 2 subfamily C member 19): DTC
- CYP2C9 (cytochrome P450 family 2 subfamily C member 9): DTC
- CYP2D6 (cytochrome P450 family 2 subfamily D member 6 (gene/pseudogene)): DTC
- CYP3A4 (cytochrome P450 family 3 subfamily A member 4): DTC
- DRD1 (dopamine receptor D1): DTC
- EHMT2 (euchromatic histone lysine methyltransferase 2): DTC
- HSD17B10 (hydroxysteroid 17-beta dehydrogenase 10): DTC
- MTOR (mechanistic target of rapamycin kinase): DTC
- TOP2A (DNA topoisomerase II alpha): inhibitor; CIViC, ChEMBL, DTC, NCI, TTD
- TOP2B (DNA topoisomerase II beta): inhibitor; ChEMBL
